skeletal muscle fiber adaptation
Gallus gallus, Gene Ontology annotations

Any process in which the skeletal muscle fibers change their phenotypic profiles in response to altered functional demands and a variety of signals. Muscle fibers are formed by the maturation of myotubes. They can be classed as slow, intermediate/fast or fast.

Identifier: GO:0043503
Synonyms: skeletal muscle fibre plasticity; skeletal myofiber plasticity; skeletal myofibre plasticity
Parent terms: is a cellular response to stimulus; part of skeletal muscle adaptation
Aspect: biological process
Evidence codes: IBA biological aspect of ancestor; IEA electronic annotation

Genes annotated directly (2):
- MYOZ2 (myozenin 2): involved in, IBA; IEA
- MYOZ1 (myozenin 1): involved in, IBA
